# CK2a2 (casein kinase 2 alpha 2)

Organism: Homo sapiens
Source: KEA3, NetworKIN library
Content: substrates predicted by NetworKIN

Predicted substrates (224):
AC116353.1, ACACA, ADCY8, AKT1, AMPH, ANXA2, APC, APEX1, AQP4, AR, ARNT, ARRB2, ASF1A, ATF1, ATF2, AXIN1, BAD, BCAM, BECN1, BID, BRCA1, BRD7, BRF1, CACNA1A, CALD1,
CAMK2B, CASQ2, CAV1, CBX5, CCNH, CDC25C, CDC34, CDC37, CDH1, CDK19, CDK6, CFTR, CHEK1, CLDN1, CLDN18, CLN3, CLTB, CREB1, CREBBP, CRYBA1, CSN1S1, CSN2, CSN3, CSNK1E, CSNK2A1,
CSNK2A2, CTDP1, CTNNA1, CTNNA3, CTNNB1, CTNND1, DEK, DKC1, DSPP, DVL2, DVL3, EEF1B2, EEF2K, EGFR, EIF2AK1, EIF2B5, EIF2S1, EIF2S2, EIF3A, EIF3B, EIF3C, EIF3D, EIF3G, EIF3J, EIF4B,
EIF4EBP1, EIF5, EPHA2, ESR1, EZH2, FAF1, FGF1, FGF2, FKBP3, FKBP4, FLG, FOS, FOXO3, GGA3, GNA12, GOLGA3, GOLPH3, GRID2, GTF2A1, GTF2A1L, GTF2F1, GTF2F2, GYS1, HDAC1, HDAC2,
HMGA2, HNF1A, HNRNPC, HSP90AA1, HSP90B1, HSPD1, HSPH1, IKBKB, IL16, IP6K2, JUN, KAT6A, KAT6B, KIF1C, KLF1, L1CAM, LEF1, LGALS3, LIG1, LIG3, LRRFIP2, M6PR, MAP1B, MAP2, MAPK14,
MAX, MGMT, MS4A1, MTOR, MYBL1, MYC, MYCN, MYF5, MYLK, NAP1L4, NBN, NCAM1, NECTIN1, NFKBIA, NOLC1, NOTCH2, NPM1, NSUN2, NUCLEOLIN, OCA2, OGA, PA2G4, PARD6A, PGR, PIK3R1,
PIN1, PIN4, POLR2F, PPP1R1B, PPP1R2, PPP1R8, PPP3R1, PRICKLE2, PRKAR2A, PRRC2A, PSEN1, PTEN, PTGES3, PTPN1, PYGO1, PYGO2, RAD51AP1, RELA, RGS19, RIMS1, RPS13, RPS6, RPS6KA3, RPS8, RYR1,
SAT1, SHTN1, SIRT2, SLC18A2, SNAP23, SNAPC4, SNCA, SPIB, SPP1, SPTBN1, SPTBN2, SPTBN4, SRF, SSRP1, SSTR3, STC2, STIP1, STX1A, STX4, STX6, STXBP5, SUPT16H, SYT1, TAF1D, TCF7L2,
TDP1, TERT, TJP1, TJP2, TJP3, TLE1, TNIK, TOP1, TOP2A, TP53, TUBB3, UBE2R2, UBR4, UBTF, UIMC1, USP1, VAMP1, VAMP2, VCL, WAS, WDR48, XRCC1, XRCC4, YWHAZ
